DGIdb Drug Targets 2026
Organism: Homo sapiens
Source: Harmonizome
Sets of proteins targeted by drugs by data aggregation

MCHR1, KCNA5 (T-226296)
SERPIND1, SERPINC1, TFPI, HGF, F10 (TINZAPARIN SODIUM)
SLC6A9 (ORG-25935)
SLC5A7 ([3H]HEMICHOLINIUM-3)
GCGR (L-168,049)
OPRD1, OPRK1, OPRM1 (DIPRENORPHINE; A morphinane alkaloid that has formula C26H35NO4. (Chemical Entities of Biological Interest Ontology, CHEBI_4650))
EGFR (INDIUM-111)
CYP1A2 (TRIMETAZIDINE)
IKBKB (IMD-2560)
KCNH2 (SPIPERONE HYDROCHLORIDE)
KCNN4 (ASP-0819)
TACR1 (SUBSTANCE P-(6-11))
PGR, ESR2, ESR1, VDR (MEDROXYPROGESTERONE; A 3-oxo Delta(4)-steroid that is pregn-4-ene-3,20-dione substituted by an alpha-hydroxy group at position 17 and a methyl group at position 6. (Chemical Entities of Biological Interest Ontology, CHEBI_6715))
F5, F8, DRD1 (DROTRECOGIN ALFA)
MME (SACUBITRIL VALSARTAN SODIUM HYDRATE)
EGFR (MOBOCERTINIB SUCCINATE)
NPY4R, NPY1R, NPY2R ([PRO34]PYY (HUMAN))
GRM3, GRM2 (MGS-0210)
TGFB3, TGFB2, CD274, TGFB1, PDCD1 (BINTRAFUSP ALFA)
FFAR3, FFAR2 (PROPIONIC ACID)
CHRM1 (BODIPY-PIRENZEPINE)
HTR4, HTR2B (PIBOSEROD)
MC2R, CRHR2, CRHR1 (CORTICOTROPHIN-RELEASING HORMONE)
CR1, CD40, CSF2 (TETANUS TOXOID VACCINE)
SSTR4, SSTR1, SSTR3, SSTR5, SSTR2 ([D-TYR8]CYN 154806)
CYP2C9, CYP2C19, CYP1A2, CYP3A4 ((S)-NIMODIPINE)
PTEN, MTOR, PIK3CG (PI3K INHIBITOR BGT226)
PIK3C3, PIK3CB, MTOR, PIK3CA (COMPOUND 12B [PMID: 31465220])
TAAR1, HTR3A, DRD1 ([3H]TYRAMINE)
KLK3 (RHENIUM RE 186 ETIDRONATE)
